Gene list: MP_ABNORMAL_SPERM_RADIAL_SPOKE_MORPHOLOGY
Species: Mus musculus
Database: MSigDB 2026.2.Mm, Mammalian Phenotype Ontology
Description: any structural anomaly of the T-shaped protein complex that links an outer microtubule doublet of the sperm flagellum axoneme with the sheath that surrounds the central pair of microtubules; it is composed of a stalk that attaches to each doublet microtubule and a globular structure (spoke head) that projects toward the central pair of microtubules
Exact source: MP:0031438

Members (6):
Cfap65, Cfap61, Cfap206, Cfap43, Lrrc23, Drc1
